Organism: Bos taurus
Source: Gene Ontology annotations
Aspect: biological process
Evidence codes: ISS sequence or structural similarity

Genes annotated directly (1):
- CHRNB1 (cholinergic receptor nicotinic beta 1 subunit): involved in, ISS

Further genes annotated to more specific terms (9):
- NLGN3 (neuroligin 3)
- NLGN2 (neuroligin 2)
- MUSK (muscle associated receptor tyrosine kinase)
- RELN (reelin)
- GPHN (gephyrin)
- LHFPL4 (LHFPL tetraspan subfamily member 4)
- RAPSN (receptor associated protein of the synapse)
- LRP4 (LDL receptor related protein 4)
- FNTA (farnesyltransferase, CAAX box, subunit alpha)

GO term: postsynaptic membrane organization
A process which results in the assembly, arrangement of constituent parts, or disassembly of a postsynaptic membrane, the specialized area of membrane facing the presynaptic membrane on the tip of the nerve ending and separated from it by a minute cleft (the synaptic cleft).
Identifier: GO:0001941
Synonyms: post-synaptic membrane organization; postsynaptic membrane organisation
Parent terms: is a membrane organization; part of postsynapse organization
Child terms with annotated genes: skeletal muscle acetylcholine-gated channel clustering (4); postsynaptic membrane assembly (3); gamma-aminobutyric acid receptor clustering (2); NMDA glutamate receptor clustering (1); postsynaptic density protein 95 clustering (2)
